GO term: phosphatidylethanolamine transfer activity
Species: Xenopus tropicalis
Database: Gene Ontology annotations
Description: Removes phosphatidylethanolamine from a membrane or a monolayer lipid particle, transports it through the aqueous phase while protected in a hydrophobic pocket, and brings it to an acceptor membrane or lipid particle.
Identifier: GO:1904121
Synonyms: phosphatidylethanolamine carrier activity
Parent terms: is a phospholipid transfer activity
Aspect: molecular function
Evidence codes: IBA biological aspect of ancestor

Genes annotated directly (1):
- pltp (phospholipid transfer protein): enables, IBA
